Organism: Drosophila melanogaster
Source: Alliance of Genome Resources disease annotations
Evidence codes: IEA electronic annotation

Associated genes (163):
- Acer: implicated via orthology, IEA based on ACE (Hsa)
- ana3: implicated, CEA (ana3<unspecified>) PMID:36970983
- Ance: implicated via orthology, IEA based on ACE (Hsa)
- Ance-2: implicated via orthology, IEA based on ACE (Hsa)
- Ance-3: implicated via orthology, IEA based on ACE (Hsa)
- Ance-4: implicated via orthology, IEA based on ACE (Hsa)
- Ance-5: implicated via orthology, IEA based on ACE (Hsa)
- Axn: marker via orthology, IEA based on Axin2 (Rno)
- bru3: implicated, CEA (P{UAS-bru3.U}unspecified) PMID:36852954 | implicated via orthology, IEA based on CELF4 (Hsa)
- bs (blistered): implicated via orthology, IEA based on Srf (Mmu)
- bt: marker via orthology, IEA based on TTN (Hsa) | implicated via orthology, IEA based on TTN (Hsa), ttn.2 (Dre)
- bves: implicated via orthology, IEA based on POPDC2 (Hsa)
- Ca-beta: implicated via orthology, IEA based on CACNB4 (Hsa)
- CaMKII: implicated via orthology, IEA based on Camk2d (Rno)
- CanA-14F: implicated via orthology, IEA based on Ppp3ca (Mmu)
- CanB: implicated via orthology, IEA based on PPP3R1 (Hsa), Ppp3r1 (Mmu)
- CanB2: implicated via orthology, IEA based on PPP3R1 (Hsa), Ppp3r1 (Mmu)
- capt: implicated via orthology, IEA based on CAP2 (Hsa), Cap2 (Mmu)
- Cat: marker via orthology, IEA based on CAT (Hsa)
- CatB: marker via orthology, IEA based on CAT (Hsa)
- Cdk8: implicated via orthology, IEA based on CDK8 (Hsa)
- CG13473 (uncharacterized protein): marker via orthology, IEA based on TXN (Hsa)
- CG14740: implicated via orthology, IEA based on CS (Hsa)
- CG15283: implicated via orthology, IEA based on Sdhaf4 (Mmu)
- CG15651 (uncharacterized protein): implicated via orthology, IEA based on FKRP (Hsa)
- CG1598: implicated via orthology, IEA based on GET3 (Hsa)
- CG17928: marker via orthology, IEA based on FADS2 (Hsa)
- CG31715 (uncharacterized protein): marker via orthology, IEA based on MTPN (Hsa)
- CG7423: marker via orthology, IEA based on MTPN (Hsa)
- CG7497: implicated via orthology, IEA based on Ptger4 (Mmu)
- COX7A: implicated via orthology, IEA based on Cox7a1 (Mmu)
- COX7AL: implicated via orthology, IEA based on Cox7a1 (Mmu)
- COX7AL2: implicated via orthology, IEA based on Cox7a1 (Mmu)
- CrebB: implicated via orthology, IEA based on CREB1 (Hsa)
- Csl4: implicated via orthology, IEA based on CSL4 (Sce)
- csw: implicated via orthology, IEA based on Ptpn11 (Mmu)
- CtsK2: implicated via orthology, IEA based on Ctsl (Mmu)
- CtsL1 (Cathepsin L1): implicated via orthology, IEA based on Ctsl (Mmu)
- CtsL2: implicated via orthology, IEA based on Ctsl (Mmu)
- CtsL4: implicated via orthology, IEA based on Ctsl (Mmu)
- Cyp18a1: marker via orthology, IEA based on CYP2C19 (Hsa)
- Cyp303a1: marker via orthology, IEA based on CYP2C19 (Hsa)
- Cyp304a1: marker via orthology, IEA based on CYP2C19 (Hsa)
- Cyp305a1 (Cytochrome P450 305a1): marker via orthology, IEA based on CYP2C19 (Hsa)
- Dcp-1: marker via orthology, IEA based on Casp3 (Rno)
- Dcr-1: implicated via orthology, IEA based on Dicer1 (Mmu)
- Decay: marker via orthology, IEA based on Casp3 (Rno)
- Delta: implicated, CEA (P{UAS-Delta.DN}unspecified) PMID:20203305
- Dg (Dystroglycan): implicated via orthology, IEA based on Dag1 (Mmu)
- dhd (deadhead): marker via orthology, IEA based on TXN (Hsa)
- Drice: marker via orthology, IEA based on Casp3 (Rno)
- Drp1: implicated via orthology, IEA based on Dnm1l (Mmu)
- Dys (Dystrophin): implicated via orthology, IEA based on DMD (Hsa), Dmd (Rno) | marker via orthology, IEA based on DMD (Hsa)
- eEF1alpha1 (eukaryotic translation elongation factor 1 alpha 1): implicated via orthology, IEA based on TEF2 (Sce)
- eEF1alpha2: implicated via orthology, IEA based on TEF2 (Sce)
- Egfr: marker via orthology, IEA based on ERBB2 (Hsa) | implicated via orthology, IEA based on EGFR (Hsa), Egfr (Rno), Erbb2 (Mmu)
- ERR: implicated via orthology, IEA based on Esrrb (Mmu)
- eya: implicated via orthology, IEA based on EYA4 (Hsa)
- fliI: implicated via orthology, IEA based on FLII (Hsa)
- Galphaq: implicated via orthology, IEA based on Gnaq (Mmu)
- Gpxl: implicated via orthology, IEA based on GPX1 (Hsa)
- H15 (H15): implicated via orthology, IEA based on Tbx20 (Mmu)
- hpo: implicated via orthology, IEA based on STK4 (Hsa)
- Ilk: implicated via orthology, IEA based on Ilk (Mmu)
- inaC: implicated via orthology, IEA based on PRKCA (Hsa), PRKCB (Hsa)
- Itpr (Inositol 1,4,5,-trisphosphate receptor): implicated via orthology, IEA based on ITPR1 (Hsa)
- kdn: implicated via orthology, IEA based on CS (Hsa)
- Lam: implicated via orthology, IEA based on LMNA (Hsa)
- LamC: implicated via orthology, IEA based on LMNA (Hsa)
- lwr: marker via orthology, IEA based on UBE2I (Hsa)
- mbl: implicated, CEA (P{GD13374}unspecified) PMID:36852954
- MED1: implicated via orthology, IEA based on Med1 (Mmu)
- Mef2: implicated via orthology, IEA based on MEF2A (Hsa)
- Mhc: implicated, CEA (Mhc<1>|P{Mhc.R368H}unspecified) PMID:35269675; CEA (Mhc<10>|P{Mhc.R368H}unspecified) PMID:35269675; CEA (M{Act88F-Mhc.IFI.R368H.6His}unspecified) PMID:35269675 | implicated via orthology, IEA based on Myh6 (Mmu); IEA based on MYH7 (Hsa)
- mid: implicated via orthology, IEA based on Tbx20 (Mmu)
- mIF3: implicated via orthology, IEA based on Mtif3 (Mmu)
- mir-1 (mir-1 stem loop): implicated, CEA (P{UAS-mir-1.sponge}unspecified) PMID:36852954
- Mlc2: implicated via orthology, IEA based on MYL2 (Hsa)
- Mlp84B: implicated via orthology, IEA based on CSRP3 (Hsa)
- Mmp2: marker via orthology, IEA based on MMP14 (Hsa)
- mnb: implicated via orthology, IEA based on Dyrk1a (Rno)
- Mp: implicated, CEA (P{UAS-Mp.3hNC1}unspecified) PMID:36852954
- Mrtf: marker via orthology, IEA based on MYOCD (Hsa) | implicated via orthology, IEA based on Myocd (Mmu)
- Mtch: implicated, CEA (P{TRiP.HMS01902}unspecified) PMID:35904451
- nec: implicated via orthology, IEA based on AGT (Hsa) | marker via orthology, IEA based on Agt (Rno)
- Nep3 (Neprilysin 3): marker via orthology, IEA based on ECE1 (Hsa)
- Nepl12: marker via orthology, IEA based on ECE1 (Hsa)
- Nepl14: marker via orthology, IEA based on ECE1 (Hsa)
- Nepl5: marker via orthology, IEA based on ECE1 (Hsa)
- Nepl7: marker via orthology, IEA based on ECE1 (Hsa)
- Nos: marker via orthology, IEA based on NOS2 (Hsa)
- Nurf-38: implicated via orthology, IEA based on PPA2 (Sce)
- Octbeta2R: implicated via orthology, IEA based on Adrb1 (Rno), Adrb2 (Rno)
- Octbeta3R: implicated via orthology, IEA based on Adrb1 (Rno), Adrb2 (Rno)
- Ogdh: implicated, CEA (P{TRiP.HMS00554}unspecified) PMID:38849449; CEA (P{GD16611}unspecified) PMID:38849449
- Orai: implicated, CEA (P{TRiP.HMC03562}unspecified) PMID:32086252
- p53: marker via orthology, IEA based on Tp53 (Rno)
- pad: implicated via orthology, IEA based on SP4 (Hsa)
- Pde9: marker via orthology, IEA based on PDE9A (Hsa)
- ph-d: implicated via orthology, IEA based on Phc1 (Mmu)
- ph-p: implicated via orthology, IEA based on Phc1 (Mmu)
- Pkc53E: implicated via orthology, IEA based on PRKCA (Hsa), PRKCB (Hsa)
- pnr: implicated via orthology, IEA based on GATA5 (Hsa)
- Pp2B-14D: implicated via orthology, IEA based on Ppp3ca (Mmu)
- Ppcdc: implicated via orthology, IEA based on CAB3 (Sce), SIS2 (Sce), VHS3 (Sce)
- Ppcs: implicated, CEA (P{lacW}Ppcs<1>) PMID:29754768 | implicated via orthology, IEA based on CAB2 (Sce)
- pros: implicated via orthology, IEA based on Prox1 (Mmu)
- Psn: implicated, CEA (P{UAS-Psn.+14}unspecified) PMID:21524270; CEA (P{UAS-Psn.RNAi.U}unspecified) PMID:21524270
- Pu: marker via orthology, IEA based on GCH1 (Hsa)
- Rab1: implicated via orthology, IEA based on Rab1a (Mmu)
- RagC-D: implicated via orthology, IEA based on RRAGC (Hsa)
- Rbfox1: marker via orthology, IEA based on RBFOX1 (Hsa)
- Rtf1: implicated via orthology, IEA based on Rtf1 (Mmu)
- S6k: marker via orthology, IEA based on Rps6kb1 (Rno)
- Scgdelta: implicated via orthology, IEA based on SGCD (Hsa)
- Ser: implicated, CEA (P{UAS-Ser.RNAi.U}unspecified) PMID:20203305; CEA (P{UAS-Ser.DN}unspecified) PMID:20203305
- Sirup (Starvation-upregulated protein): implicated via orthology, IEA based on Sdhaf4 (Mmu)
- sls (sallimus): marker via orthology, IEA based on OBSCN (Hsa)
- Sod2: implicated via orthology, IEA based on SOD2 (Hsa), Sod2 (Mmu)
- Spn27A: implicated via orthology, IEA based on AGT (Hsa) | marker via orthology, IEA based on Agt (Rno)
- Spn28B: implicated via orthology, IEA based on AGT (Hsa) | marker via orthology, IEA based on Agt (Rno)
- Spn28Da: implicated via orthology, IEA based on AGT (Hsa) | marker via orthology, IEA based on Agt (Rno)
- Spn28Db: implicated via orthology, IEA based on AGT (Hsa)
- Spn28F: marker via orthology, IEA based on Agt (Rno) | implicated via orthology, IEA based on AGT (Hsa)
- Spn31A: marker via orthology, IEA based on Agt (Rno) | implicated via orthology, IEA based on AGT (Hsa)
- Spn38F (Serpin 38F): marker via orthology, IEA based on Agt (Rno) | implicated via orthology, IEA based on AGT (Hsa)
- Spn42Dc: marker via orthology, IEA based on Agt (Rno)
- Spn42Dd: implicated via orthology, IEA based on AGT (Hsa) | marker via orthology, IEA based on Agt (Rno)
- Spn43Aa: implicated via orthology, IEA based on AGT (Hsa) | marker via orthology, IEA based on Agt (Rno)
- Spn47C: implicated via orthology, IEA based on AGT (Hsa) | marker via orthology, IEA based on Agt (Rno)
- Spn53F: implicated via orthology, IEA based on AGT (Hsa) | marker via orthology, IEA based on Agt (Rno)
- Spn55B: marker via orthology, IEA based on Agt (Rno) | implicated via orthology, IEA based on AGT (Hsa)
- Spn88Ea: implicated via orthology, IEA based on AGT (Hsa) | marker via orthology, IEA based on Agt (Rno)
- Spn88Eb: marker via orthology, IEA based on Agt (Rno) | implicated via orthology, IEA based on AGT (Hsa)
- spo: marker via orthology, IEA based on CYP1A1 (Hsa)
- spok: marker via orthology, IEA based on CYP1A1 (Hsa)
- Spps: implicated via orthology, IEA based on SP4 (Hsa)
- srl: implicated via orthology, IEA based on Ppargc1a (Rno)
- stg1: marker via orthology, IEA based on CACNG8 (Hsa)
- Stim: implicated, CEA (P{TRiP.JF02567}unspecified) PMID:32086252
- stv: implicated via orthology, IEA based on bag3 (Dre)
- Su(H): implicated via orthology, IEA based on RBPJ (Hsa)
- Sur (Sulfonylurea receptor): implicated via orthology, IEA based on ABCC9 (Hsa)
- svp: implicated via orthology, IEA based on Nr2f2 (Mmu)
- Tak1: marker via orthology, IEA based on MAP3K7 (Hsa)
- Takl1: marker via orthology, IEA based on MAP3K7 (Hsa)
- Taz: implicated via orthology, IEA based on TAFAZZIN (Hsa)
- TfAP-2: marker via orthology, IEA based on TFAP2A (Hsa)
- Timp: implicated via orthology, IEA based on Timp3 (Mmu)
- tko: implicated via orthology, IEA based on MRPS12 (Sce)
- Tm2: implicated, CEA (springer{}Tm2<3>) PMID:16432241; CEA (springer{}Tm2<3>) PMID:21179409
- tmod: implicated via orthology, IEA based on Tmod1 (Mmu)
- TrpA1: implicated via orthology, IEA based on Trpa1 (Rno)
- Trx2: marker via orthology, IEA based on TXN (Hsa)
- TrxT: marker via orthology, IEA based on TXN (Hsa)
- tup: implicated via orthology, IEA based on ISL1 (Hsa)
- up: implicated via orthology, IEA based on TNNT2 (Hsa)
- usp: implicated via orthology, IEA based on Rxra (Mmu)
- Vinc (Vinculin): implicated via orthology, IEA based on VCL (Hsa)
- wry: implicated, CEA (P{UAS-wry.RNAi.U}unspecified) PMID:20203305; CEA (PBac{WH}wry<f00122>) PMID:20203305; CEA (Mi{ET1}wry<MB00103>) PMID:20203305
- wupA (wings up A): implicated via orthology, IEA based on TNNI3 (Hsa), Tnni3 (Rno) | implicated, CEA (wupA<hdp-2>) PMID:24098595; CEA (wupA<hdp-2>) PMID:16432241; CEA (wupA<hdp-2>) PMID:21493892
- YME1L: implicated via orthology, IEA based on Yme1l1 (Mmu)
- Zasp52: implicated via orthology, IEA based on LDB3 (Hsa), Pdlim5 (Mmu)

Further genes annotated to more specific terms (30):
- Actn (alpha actinin)
- AIF (Apoptosis inducing factor)
- Ant2 (Adenine nucleotide translocase 2)
- CG13133 (uncharacterized protein)
- CG13367 (uncharacterized protein)
- CG4461 (uncharacterized protein)
- CG7394 (uncharacterized protein)
- gpp (grappa)
- ham (hamlet)
- Hsp22 (Heat shock protein 22)
- Hsp23 (Heat shock protein 23)
- Hsp26 (Heat shock protein 26)
- Hsp67Ba (Heat shock gene 67Ba)
- Hsp67Bc (Heat shock gene 67Bc)
- jp (junctophilin)
- l(2)efl (lethal (2) essential for life)
- MnM (myomesin and myosin binding protein)
- Octbeta1R (Octopamine beta1 receptor)
- para (paralytic)
- Raf (Raf oncogene)
- RpL3 (Ribosomal protein L3)
- RyR (Ryanodine receptor)
- SdhA (Succinate dehydrogenase, subunit A (flavoprotein))
- SdhAL (Succinate dehydrogenase, subunit A (flavoprotein)-like)
- sesB (stress-sensitive B)
- Stat92E (Signal-transducer and activator of transcription protein at 92E)
- Tm1 (Tropomyosin 1)
- trp (transient receptor potential)
- Trpgamma (Transient receptor potential cation channel gamma)
- trpl (transient receptor potential-like)

Disease: dilated cardiomyopathy
An intrinsic cardiomyopathy that is characterized by an an enlarged heart and damage to the myocardium causing the heart to pump blood inefficiently.
Identifier: DOID:12930
Synonyms: congestive cardiomyopathies; congestive cardiomyopathy; dilated cardiomyopathies; LEFT VENTRICULAR DILATATION
Parent terms: is a intrinsic cardiomyopathy; is a Cardiomegaly
Child terms with annotated genes: catecholaminergic polymorphic ventricular tachycardia 1 (1); dilated cardiomyopathy 2C (1); dilated cardiomyopathy 2D (1); dilated cardiomyopathy 2E (1); 3-methylglutaconic aciduria type 5 (1); dilated cardiomyopathy 1C (1); dilated cardiomyopathy 1A (3); dilated cardiomyopathy 1D (1); dilated cardiomyopathy 1V (1); dilated cardiomyopathy 1AA (1); dilated cardiomyopathy 1H (9); dilated cardiomyopathy 1G (1); dilated cardiomyopathy 1NN (1); dilated cardiomyopathy 1E (1); dilated cardiomyopathy 1GG (2); dilated cardiomyopathy 1L (1); dilated cardiomyopathy 1J (1); dilated cardiomyopathy 2B (1); dilated cardiomyopathy 1W (1); dilated cardiomyopathy 1HH (1); dilated cardiomyopathy 1M (1); dilated cardiomyopathy 1II (8); dilated cardiomyopathy 1O (1); dilated cardiomyopathy 1EE (1); dilated cardiomyopathy 1S (1); dilated cardiomyopathy 1U (1); dilated cardiomyopathy 1Y (2); dilated cardiomyopathy 1FF (1); dilated cardiomyopathy 2A (1); dilated cardiomyopathy 3B (1); dilated cardiomyopathy-hypergonadotropic hypogonadism syndrome (2); Dilated Cardiomyopathy with Left Ventricular Noncompaction (2); peripartum cardiomyopathy (1)
